# GAK

Organism: Homo sapiens
Source: Harmonizome dataset COSMIC Cell Line Gene CNV Profiles
Set type: cell line
Association: gene-cell line associations by copy number variation of gene across cell lines
Measurement: copy number variation by microarray

cyclin G associated kinase. In all eukaryotes, the cell cycle is governed by cyclin-dependent protein kinases (CDKs), whose activities are regulated by cyclins and CDK inhibitors in a diverse array of mechanisms that involve the control of phosphorylation and dephosphorylation of Ser, Thr or Tyr residues. Cyclins are molecules that possess a consensus domain called the 'cyclin box.' In mammalian cells, 9 cyclin species have been identified, and they are referred to as cyclins A through I. Cyclin G is a direct transcriptional target of the p53 tumor suppressor gene product and thus functions downstream of p53. GAK is an association partner of cyclin G and CDK5. Two transcript variants encoding different isoforms have been found for this gene. [provided by RefSeq, Nov 2013] (NCBI Entrez Gene Database, 2580)

High copy number (124):
- PNPLA3 (patatin like domain 3, 1-acylglycerol-3-phosphate O-acyltransferase)
- SAMM50 (SAMM50 sorting and assembly machinery component)
- FBLN1 (fibulin 1)
- SMC1B (structural maintenance of chromosomes 1B)
- POLDIP3 (DNA polymerase delta interacting protein 3)
- RNU12 (RNA, U12 small nuclear)
- ARFGAP3 (ARF GTPase activating protein 3)
- TTLL12 (tubulin tyrosine ligase like 12)
- A4GALT (alpha 1,4-galactosyltransferase (P1PK blood group))
- CERK (ceramide kinase)
- PNPLA5 (patatin like domain 5, triacylglycerol lipase)
- PARVB (parvin beta)
- GRAMD4 (GRAM domain containing 4)
- RIBC2 (RIB43A domain with coiled-coils 2)
- CYB5R3 (cytochrome b5 reductase 3)
- ATP5MGL (ATP synthase membrane subunit g like)
- SCUBE1 (signal peptide, CUB domain and EGF like domain containing 1)
- ATXN10 (ataxin 10)
- LINC00899 (long independently transcribed non-coding RNA 899)
- EFCAB6 (EF-hand calcium binding domain 6)
- LOC730668 (dynein heavy chain -like pseudogene)
- RRP7A (ribosomal RNA processing 7 homolog A)
- NFAM1 (NFAT activating protein with ITAM motif 1)
- TTLL1 (TTL family tubulin polyglutamylase complex subunit L1)
- LOC284933
- BIK (BCL2 interacting killer)
- WNT7B (Wnt family member 7B)
- LOC554174
- PACSIN2 (protein kinase C and casein kinase substrate in neurons 2)
- MPPED1 (metallophosphoesterase domain containing 1)
- TSPO (translocator protein)
- SERHL (serine hydrolase like (pseudogene))
- EFCAB6-AS1 (EFCAB6 antisense RNA 1)
- SULT4A1 (sulfotransferase family 4A member 1)
- MCAT (malonyl-CoA-acyl carrier protein transacylase)
- MIR4762 (microRNA 4762)
- SYMPK (symplekin scaffold protein)
- MIR4535 (microRNA 4535)
- NOVA2 (NOVA alternative splicing regulator 2)
- CCDC61 (coiled-coil domain containing 61)
- PRPF38B (pre-mRNA processing factor 38B)
- FOXA3 (forkhead box A3)
- MOV10L1 (Mov10 like RNA helicase 1)
- HENMT1 (HEN methyltransferase 1)
- NANOS2 (nanos C2HC-type zinc finger 2)
- TCF20 (transcription factor 20)
- NBPF6 (NBPF member 6)
- PIM3 (Pim-3 proto-oncogene, serine/threonine kinase)
- MYPOP (Myb related transcription factor, partner of profilin)
- IRF2BP1 (interferon regulatory factor 2 binding protein 1)
- MLC1 (modulator of VRAC current 1)
- NDUFA6-DT (NDUFA6 divergent transcript)
- NBPF4 (NBPF member 4)
- EEIG2 (EEIG family member 2)
- CYP2D6 (cytochrome P450 family 2 subfamily D member 6 (gene/pseudogene))
- IL17REL (interleukin 17 receptor E like)
- MIR3667HG (MIR3667 host gene)
- RSPH6A (radial spoke head 6 homolog A)
- DMPK (DM1 protein kinase)
- FNDC7 (fibronectin type III domain containing 7)
- LOC388553
- DMWD (DM1 locus, WD repeat containing)
- SIX5 (SIX homeobox 5)
- ZBED4 (zinc finger BED-type containing 4)
- BRD1 (bromodomain containing 1)
- LOC90834
- CRELD2 (CRELD disulfide isomerase 2)
- ALG12 (ALG12 alpha-1,6-mannosyltransferase)
- CASQ2 (calsequestrin 2)
- NGF (nerve growth factor)
- NHLH2 (nescient helix-loop-helix 2)
- VANGL1 (VANGL planar cell polarity protein 1)
- SLC22A15 (solute carrier family 22 member 15)
- TSHB (thyroid stimulating hormone subunit beta)
- LHFPL3-AS1 (LHFPL3 antisense RNA 1)
- MAB21L3 (mab-21 like 3)
- LHFPL3-AS2 (LHFPL3 antisense RNA 2)
- TSPAN2 (tetraspanin 2)
- AMPD1 (adenosine monophosphate deaminase 1)
- SYCP1 (synaptonemal complex protein 1)
- BCAS2 (BCAS2 pre-mRNA processing factor)
- CACNA1C-IT3 (CACNA1C intronic transcript 3)
- KMT2E (lysine methyltransferase 2E (inactive))
- CSDE1 (cold shock domain containing E1)
- SIKE1 (suppressor of IKBKE 1)
- DENND2C (DENN domain containing 2C)
- NRAS (NRAS proto-oncogene, GTPase)
- LHFPL3 (LHFPL tetraspan subfamily member 3)
- CACNA1C-AS4 (CACNA1C antisense RNA 4)
- DCP1B (decapping mRNA 1B)
- CACNA1C (calcium voltage-gated channel subunit alpha1 C)
- LINC00940 (long independently transcribed non-coding RNA 940)
- SERHL2 (serine hydrolase like 2)
- RRP7BP (ribosomal RNA processing 7 homolog B, pseudogene)
- MIR3201 (microRNA 3201)
- CDPF1 (cysteine rich DPF motif domain containing 1)
- PKDREJ (polycystin family receptor for egg jelly)
- CELSR1 (cadherin EGF LAG seven-pass G-type receptor 1)
- TTC38 (tetratricopeptide repeat domain 38)
- MIR3619 (microRNA 3619)
- GTSE1 (G2 and S-phase expressed 1)
- LINC00898 (long independently transcribed non-coding RNA 898)
- MIRLET7BHG (MIRLET7B and MIRLET7A3 host gene)
- TBC1D22A (TBC1 domain family member 22A)
- MIRLET7B (microRNA let-7b)
- GTSE1-DT (GTSE1 divergent transcript)
- MIR4763 (microRNA 4763)
- MIRLET7A3 (microRNA let-7a-3)
- TRMU (tRNA mitochondrial 2-thiouridylase)
- PPARA (peroxisome proliferator activated receptor alpha)
- TAFA5 (TAFA chemokine like family member 5)
- ST8SIA1 (ST8 alpha-N-acetyl-neuraminide alpha-2,8-sialyltransferase 1)
- CMAS (cytidine monophosphate N-acetylneuraminic acid synthetase)
- ABCC9 (ATP binding cassette subfamily C member 9)
- ETNK1 (ethanolamine kinase 1)
- C2CD5 (C2 calcium dependent domain containing 5)
- MIR920 (microRNA 920)
- LINC00477 (long independently transcribed non-coding RNA 477)
- SOX5 (SRY-box transcription factor 5)
- IGHG1 (immunoglobulin heavy constant gamma 1 (G1m marker))
- IGHE (immunoglobulin heavy constant epsilon)
- IGHD (immunoglobulin heavy constant delta)
- ADAM6 (ADAM metallopeptidase domain 6 (pseudogene))
- FAM30A (family with sequence similarity 30 member A)

Low copy number (7):
PRAMEF11, LOC649330, HNRNPCL1, PRAMEF1, FFAR3, PSG4, LOC284344
